Organism: Homo sapiens
Source: Harmonizome dataset GeneSigDB Published Gene Signatures
Set type: PubMedID
Association: gene-PubMedID associations by PubMedID of publication reporting gene signature
Measurement: association by data aggregation

Genes (52):
- NUP88 (nucleoporin 88)
- PSME4 (proteasome activator subunit 4)
- PSMA6 (proteasome 20S subunit alpha 6)
- HDGF (heparin binding growth factor)
- SF3A3 (splicing factor 3a subunit 3)
- TAF9 (TATA-box binding protein associated factor 9)
- RAB11B (RAB11B, member RAS oncogene family)
- PSME2 (proteasome activator subunit 2)
- RAB32 (RAB32, member RAS oncogene family)
- PRPF8 (pre-mRNA processing factor 8)
- CCT3 (chaperonin containing TCP1 subunit 3)
- PSMD8 (proteasome 26S subunit, non-ATPase 8)
- CLIC1 (CLIC family member 1)
- EIF4A1 (eukaryotic translation initiation factor 4A1)
- ARAP3 (ArfGAP with RhoGAP domain, ankyrin repeat and PH domain 3)
- PSMD13 (proteasome 26S subunit, non-ATPase 13)
- SFPQ (splicing factor proline and glutamine rich)
- EIF4EBP1 (eukaryotic translation initiation factor 4E binding protein 1)
- ARHGDIA (Rho GDP dissociation inhibitor alpha)
- SNRPD3 (small nuclear ribonucleoprotein D3 polypeptide)
- U2AF1 (U2 small nuclear RNA auxiliary factor 1)
- ALYREF (Aly/REF export factor)
- PSMB10 (proteasome 20S subunit beta 10)
- RAN (RAN, member RAS oncogene family)
- HSPD1 (heat shock protein family D (Hsp60) member 1)
- PSMA5 (proteasome 20S subunit alpha 5)
- RANBP1 (RAN binding protein 1)
- DNAJC7 (DnaJ heat shock protein family (Hsp40) member C7)
- CCT5 (chaperonin containing TCP1 subunit 5)
- HSPA9 (heat shock protein family A (Hsp70) member 9)
- PSMB4 (proteasome 20S subunit beta 4)
- PPIB (peptidylprolyl isomerase B)
- PSMC5 (proteasome 26S subunit, ATPase 5)
- KPNB1 (karyopherin subunit beta 1)
- GRPEL1 (GrpE like 1, mitochondrial)
- GTF3A (general transcription factor IIIA)
- PSME1 (proteasome activator subunit 1)
- IPO7 (importin 7)
- PSMD3 (proteasome 26S subunit, non-ATPase 3)
- MAZ (MYC associated zinc finger protein)
- COPS6 (COP9 signalosome subunit 6)
- NUTF2 (nuclear transport factor 2)
- PSME3 (proteasome activator subunit 3)
- YY1 (YY1 transcription factor)
- HSPH1 (heat shock protein family H (Hsp110) member 1)
- PSMA4 (proteasome 20S subunit alpha 4)
- ARHGAP4 (Rho GTPase activating protein 4)
- SRF (serum response factor)
- CCT7 (chaperonin containing TCP1 subunit 7)
- ILF2 (interleukin enhancer binding factor 2)
- PSMC3 (proteasome 26S subunit, ATPase 3)
- ARHGDIB (Rho GDP dissociation inhibitor beta)

Gene set: 15308739-Table1
Study: PMID:15308739
Link: http://genesigdb.org/genesigdb/signaturedetail.jsp?signatureId=15308739-Table1
